# ZNF831 (zinc finger protein 831)

Organism: Homo sapiens
Source: ChEA3 tissue library, endocrine glands
Content: genes co-expressed with the factor in samples of this tissue

Co-expressed genes (300):
IKZF1, ITGA4, WDFY4, CYTIP, PTPRC, ITGAL, P2RY10, DOCK2, MPEG1, SH3TC1, CARD11, GPR174, CCR7, BTG1P1, CSF2RB, IL10RA, SASH3, CR1, NCKAP1L, CD96, AC013264.1, DCHS1, PTGDR, ASS1P1, TNFSF8,
RP11-526A4.1, LRRC18, AL078584.1, FCRL3, TRAJ6, RPL13, PIK3CG, PPP1R16B, CTB-133G6.1, SYNE3, RPL32P1, GIMAP6, FGF7, ADH1C, VWF, SPDYE18, DLGAP2, IL16, CCR2, SCARA5, FGL2, GVINP1, ADIPOQ, FCGR2C, TRAF3IP3,
KRT17P8, SCN3A, IRAG2, RELN, S1PR4, NUP210, TRAJ3, AC130709.1, HSF5, IRF4, PGA4, TRAJ12, GBP5, HMCN2, TAGAP, ABCA9, CIITA, TRAJ18, PRKCB, STAB2, NBPF12, MEI4, ITGB2, RP11-402J7.2, IL2RA,
ADCY7, RP11-1277A3.2, TRAJ22, STARD5, DOCK10, TRAJ32, EMG1, PLIN4, TRAJ11, DTHD1, JRK, TRAC, SDHAP1, TRGV3, GAPT, GHRL, RP11-1023L17.1, TAF1, CARINH, RNASE4, MGAM2, SVEP1, AOAH, MYCBP2, PZP,
MRGPRF, P2RY8, NPAP1P4, DGCR8, ZNF337, SNRK, RP11-407P15.1, CHST4, TRAJ10, GIMAP8, TRAJ7, TRAJ26, SUGT1, SFMBT2, NOTCH1, PIK3AP1, FGF10, IDO1, NAPSB, SULF2, RP11-574E24.3, CP, LILRA4, KCNJ10, NUDT3,
IFNG, FLT3, ACKR1, KCNIP2, PODN, CALHM6, FCMR, RP11-141C7.2, AKNA, TBC1D2B, ENPP7P1, BIRC3, UBASH3A, TRAJ29, RPS3AP34, NFATC3, POLR1HASP, FBLN2, HAPSTR1, RP11-34E5.4, HNRNPA1P76, RRN3P2, ARHGAP45, MEGF6, PARGP1,
ADGRG3, MTURN, TRAJ17, AL513122.1, IGKJ2, EPB41, ZNRF2P2, LA16C-306E5.2, TRGV2, IGHJ3P, ZCCHC24, KIAA0040, AGAP9, ARHGAP30, SYNM, CDR1, RP11-495P10.10, ZAP70, PTPRB, ANKRD36BP2, ADAM28, SIT1, SUGT1P3, SLC9A9, IGKJ1,
FAM238B, RP11-353N4.5, LDC1P, RP11-295P9.13, CREB1, MT1X, C1QTNF7, CLSTN2, KLRB1, TOMM20P2, IL21, SLC38A6, RP11-81A22.5, PRKCH, PRRX1, AGAP5, RASSF2, GPR55, RP11-248C1.3, RP11-701H24.9, RNF166, ZNF518A, RP11-815J4.6, TTC36, TRBV27,
SSPN, TRGV4, RP11-403I13.4, TRAJ19, TRAJ54, TRAJ23, RNY4P13, MYH11, TRAJ38, TAOK1, CLEC12B, AC131097.4, TRAV19, LIMD1, SPINK7, RBBP4P2, FZD4, CD99P1, PRICKLE2, ZCCHC7, GUCY2C, AC096579.13, UGT2B17, LINC00680, CFAP99,
AC018804.6, RP11-23J9.7, RP11-382B18.5, CTD-2134P3.2, RP11-903H12.5, MRPL35P3, ENPP7P4, BP-2171C21.2, AKR1C2, OR7E12P, FUT4, RP11-84A14.6, BMS1P3, ALG1L2, CTD-2313N18.7, CTD-2547E10.6, HCG27, UCP1, CXorf51B, H2BC14, RPL23AP1, PCBP2, RP11-402G3.5, TRAJ31, RP11-206L10.8,
AC092835.2, NBPF5P, AF011889.5, PPP1R2B, CAPN3, CCDC179, MMP12, RP11-322E11.6, RP11-794P6.2, PRSS51, TRAJ33, DEFB109A, CALML3, ANKRD62P1, RP11-303G3.6, KIF27, RP3-465N24.5, CRTC3, TRAJ27, BMS1P21, ADAM7, TEX21P, RP11-249L12.1, ANTXRLP1, RP11-402G3.3,
SAA2-SAA4, AC213203.1, C16orf82, NLRC5, HSFY2, RP11-236F9.2, RP5-937E21.8, PPP1R2, KIZ, MEOX2, RP11-343C2.7, SLC25A24P1, DDN, TRAV8-2, RPS21P4, RP1-172N19.1, CBFA2T3, OFD1P6Y, H3-4, DEFB109B, RP11-96L14.8, RP11-23J9.6, RP11-322N21.2, TDH, OR2A1
